myeloid leukocyte activation
Macaca mulatta, Gene Ontology annotations

A change in the morphology or behavior of a myeloid leukocyte resulting from exposure to an activating factor such as a cellular or soluble ligand.

Identifier: GO:0002274
Synonyms: myeloid leucocyte activation
Parent terms: is a leukocyte activation
Child terms with annotated genes: myeloid dendritic cell activation (12); myeloid cell activation involved in immune response (41); granulocyte activation (28); macrophage activation (34); monocyte activation (6); mast cell activation (14)
Aspect: biological process
Evidence codes: IEA electronic annotation

Genes annotated directly (1):
- TYROBP (transmembrane immune signaling adaptor TYROBP): involved in, IEA

Further genes annotated to more specific terms (86):
NR4A3, SNAP23, KMT2E, SBNO2, SLAMF1, ADAM10, FOXP1, DHRS2, STXBP3, KARS1, NMI, NXPE3, SCN11A, MRGPRX2, CX3CR1, GRP, DYSF, TMEM106A, FCER1A, EPSTI1, CSF2, HYAL2, WNK4, LCP2, CCL5,
ADAM9, AZU1, FCER1G, IL13, TLR4, F2RL1, ENPP3, PYCARD, TRAF3IP2, CTSG, APP, CXCL8, TNF, STK39, GNAQ, CXCR2, PDGFRA, IFNGR1, LBP, PLCG2, SLC18A2, RHOH, PRKCD, ANXA3, BATF,
ANXA1, SYK, CXCL6, BATF3, PRG3, DCSTAMP, CAMP, RAB44, TREM2, IFI35, JAK2, FCER2, UBD, GRN, DNASE1L3, IL33, HAVCR2, CAMK4, DOCK2, BATF2, IFNG, KIT, CRTC3, CLNK, C5AR1,
IL15, AGER, EDN2, VAMP7, IL4, GNAI1, FCGR3, CLU, DNASE1, CCL3, STXBP2
